Organism: Mus musculus
Source: Enrichr library miRTarBase 2017
Set type: experimentally supported targets of a microRNA
Resource: http://mirtarbase.mbc.nctu.edu.tw/

Genes (40):
ACSM2A, Ado, Arl14epl, Btn1a1, Btnl9, Btrc, C3ar1, Caprin1, Ciao2a, Cmklr1, Cntn3, Col24a1, Creb5, Ezr, Foxl1, Gng2, Htr1a, Lrat, Mfsd11, Mrpl15, Mzt1, Nip7, Osbpl8, Pex12, Ptchd1,
Pter, Rasal2, Rbak, Rdh16, Reep5, Sgms1, Shh, Sirpa, Slc25a42, Stxbp4, Tmem100, Tulp3, Zfp322a, ZNF267, ZNF790

Set: mmu-miR-1912-3p
